# BAZ2B (bromodomain adjacent to zinc finger domain 2B)

Organism: Homo sapiens
Source: ChEA3 tissue library, breast
Content: genes co-expressed with the factor in samples of this tissue

Co-expressed genes (300):
GCC2, AKAP9, SCAPER, ANKRD36C, BOD1L1, ZNF292, GOLGB1, ARID4B, NKTR, ATRX, BDP1, ANKRD36B, NOPCHAP1, ANKRD36, NCOR1, ANKRD26, SZT2, CCDC144BP, RPAP2, PLEKHA5, INTU, SPDYE10, CHD2, RNPC3, PHIP,
AC026348.1, GOLGA4, ZC3H6, BRD10, SYNE2, FBXO15, AHI1, SHPRH, PNISR, MIPOL1, ADAMTSL3, EP400P1, ZNF280D, N4BP2L2, FAM228B, ADAM32, CFLAR, FRK, CCDC57, ZNF236, SPDYE16, KMT2E, CHD9, NEMF, RP11-1023L17.1,
CEP290, SCAF11, MTRFR, ODF2L, ZNF471, MPV17L, RP11-124L9.2, ASTN2, PA2G4P4, CCDC66, LPP, HOOK3, CSPP1, ZNF827, TRIP11, CYP3A5, NPIPB4, ZNF37A, GOLGA2P5, ITSN2, MPHOSPH8, NBPF19, CCDC144A, NPHP3, PHF14,
REL, BPTF, BMS1P1, SPTLC3, SPDYE3, ANKRD11, CCDC191, ZMAT1, CCDC171, TBC1D32, ZNF814, DYNC2I1, NPIPB3, KPNA5, ZNF91, GTF2IRD2B, KMT2A, ZC3H13, ZNF562, HLA-DQA1, ZNF37BP, CYP46A1, ZBTB20, KAT6B, ZNF154,
KIAA1328, ATP9B, KIF27, AC159540.14, JMJD1C, MYO1F, TNRC6C, ARID1B, LRIG2, SPINK9, CASP8AP2, AGO3, ANKRD12, CICP14, NSRP1P1, VPS13B, SPDYE5, CLIP1, ZNF621, LRRC37A2, GTF2IRD2, TUBGCP6, LRRFIP1P1, PLEKHM1P1, NDUFA9P1,
TTC3P1, OR7E128P, ZSCAN30, RP11-848G14.5, SREK1, TRIM56, UBN2, BLOC1S6, TTLL3, IFT172, SFT2D2, RP11-83A24.1, UACA, GABPB2, CNTRL, IQCN, PKD1P6, PATJ, RP11-514P8.6, POLR2J3, SFSWAP, NPIPB5, RASEF, FCRL5, SULT1B1,
RP11-162G10.1, CMYA5, XAF1, PGM5P2, ASB3, MAPK8IP3, AKAP13, KDM5A, CCDC90B, SLFN12L, TTC3, PHB1P19, STAG3L3, CDCA4P4, RP11-124L9.1, MBD5, SRSF11, RP11-504P24.3, REV3L, GGA1, TIGD1, SPPL2B, RPL21P32, PEAK1, NBPF14,
SCAND2P, MIB2, ECHDC2, NRDE2, TBC1D8B, POTEI, AP000347.2, SLC27A1, RP5-867C24.1, STAG3L2, OBSCN, AGAP5, ADAP2, ZNF264, ASH1L, SLTM, RIF1, PRRC2C, TMEM212, RP11-1264N5.1, ZNF506, ZNF891, PHYKPL, CROCCP3, ROCK1,
AL354822.1, CCDC30, PPP1R12B, ZNF518A, TCAF2, TMEM45A, CCDC159, MDM4, ZNF611, TECPR1, MYO15B, ENOSF1, ZNF500, MAU2, PNPLA7, ZNF785, SP100, EFHC1, ANKS3, EGFL8, DRC3, CLN5, RP11-484D2.3, NIPBL, RBM41,
HERC1, AC003989.3, LCAT, ANKRD36BP2, DNASE1, DIP2C-AS1, TFPI, EPC1, ALPK1, TRAPPC12, LCLAT1, ZNF33A, CFAP69, OFD1, ZNF793, MROH1, CWF19L2, ATXN3, ZBTB37, CFAP44, NBPF20, INO80D, FAM241A, RUFY2, THADA,
AC009120.3, ZNF430, ZNF714, TSC2, ZNF480, CHD7, BCLAF3, RPS6KA5, SPDYE11, GARRE1, CCDC122, CACNA1C, RSBN1L, TPTEP1, PPIG, AAK1, RP1-308E4.1, STK3, HOOK2, ORAI2, RP11-231C14.4, RP11-616K22.1, CEP152, TRIM4, ZNF439,
RP11-274B21.3, PUS7L, MYLK3, CEP295, RTEL1-TNFRSF6B, PPP1R12A, WDPCP, ZNF493, CCDC91, ANKHD1, ZFP14, RREB1, ZNF609, AGAP6, WTIP, RPL32P3, RP3-449O17.1, PRP4K, ERICH1, ORC4, HEMK1, CSPG4P12, PROSER3, WASH2P, ASPA
